Relations of Homo sapiens PXK in curated interaction databases, through Pathway Commons

PXK interacts with ACACA (IntAct/BioGRID) [PMID 32707033]; ACTB (BioGRID) [PMID 35271311]; ACTBL2 (BioGRID) [PMID 20086096]; ACTG1 (BioGRID) [PMID 35271311]; ALYREF (IntAct/BioGRID) [PMID 25852190]; ANKRD28 (BioGRID) [PMID 33961781]; ANKRD44 (BioGRID) [PMID 33961781]; APP (BIND); ATF2 (BIND) [PMID 15546613]; CCKBR (IntAct/BioGRID) [PMID 28514442, 33961781]; CEBPA (BIND) [PMID 15588942]; CEBPD (BIND) [PMID 15588942]; CEBPE (BIND) [PMID 15588942]; CLEC14A (IntAct/BioGRID) [PMID 28514442, 33961781]; CREBBP (BIND) [PMID 15619633]; CSNK2B (IntAct/BioGRID) [PMID 32707033]; CTR9 (BioGRID) [PMID 33961781]; DDX55 (BioGRID) [PMID 33961781]; DNMT1 (BIND) [PMID 15688037]; DNMT3A (BIND) [PMID 15688037]; DNMT3B (BIND) [PMID 15688037]; E2F1 (BIND) [PMID 10766737, 11799067]; E2F2 (BIND) [PMID 10766737]; E2F3 (BIND) [PMID 10766737]; E2F4 (BIND) [PMID 10766737, 11799067, 15525513, 15782160].
PXK interacts with EDNRB (IntAct/BioGRID) [PMID 28514442, 33961781]; EEA1 (BioGRID) [PMID 20086096]; ELP3 (BIND) [PMID 15616580]; FBL (IntAct/BioGRID) [PMID 25852190]; FTL (BioGRID) [PMID 33961781]; GPRC5C (IntAct/BioGRID) [PMID 28514442, 33961781]; H3-4 (BIND) [PMID 15619633, 16025112]; H4C1 (BIND) [PMID 15688037]; H4C11 (BIND) [PMID 15688037]; H4C12 (BIND) [PMID 15688037]; H4C13 (BIND) [PMID 15688037]; H4C14 (BIND) [PMID 15688037]; H4C15 (BIND) [PMID 15688037]; H4C16 (BIND) [PMID 15688037]; H4C2 (BIND) [PMID 15688037]; H4C3 (BIND) [PMID 15688037]; H4C4 (BIND) [PMID 15688037]; H4C5 (BIND) [PMID 15688037]; H4C6 (BIND) [PMID 15688037]; H4C8 (BIND) [PMID 15688037]; H4C9 (BIND) [PMID 15688037]; HBA1 (BioGRID) [PMID 33961781]; HBA2 (BioGRID) [PMID 33961781]; HBB (BioGRID) [PMID 33961781]; HDAC1 (BIND) [PMID 15619633, 15688037].
PXK interacts with HDAC2 (BIND) [PMID 15619633]; HDAC3 (BIND) [PMID 15619633]; HDAC4 (BIND) [PMID 15619633]; HDAC5 (BIND) [PMID 15619633]; HES1 (BIND) [PMID 15546612]; HNRNPA0 (IntAct/BioGRID) [PMID 25852190]; JUN (BIND) [PMID 15546613]; KAT2B (BIND) [PMID 15616580]; KRT25 (BIND) [PMID 15546612]; LAMP2 (BioGRID) [PMID 20086096]; LEO1 (BioGRID) [PMID 33961781]; MECP2 (BIND) [PMID 14633992]; NOLC1 (IntAct/BioGRID) [PMID 32707033]; PACSIN2 (BioGRID) [PMID 33961781]; PAF1 (BioGRID) [PMID 33961781]; PHKB (BioGRID) [PMID 33961781]; PIAS2 (BIND) [PMID 15580267]; PIK3R1 (BioGRID) [PMID 20086096]; POLR2A (BIND) [PMID 15546612]; PRKN (BioGRID) [PMID 35256949]; RBL2 (BIND) [PMID 15525513]; RBPJ (BIND) [PMID 15546612]; REST (BIND) [PMID 15035981]; SMARCA4 (BIND) [PMID 15035981, 15616580]; SMARCA5 (BIND) [PMID 15616580].
PXK interacts with SMARCC2 (BIND) [PMID 15035981]; SP1 (BIND) [PMID 15619633]; SP3 (BIND) [PMID 15619633]; SRRM2 (IntAct/BioGRID) [PMID 32707033]; SUPT16H (BIND) [PMID 15546612]; SUPT4H1 (BioGRID) [PMID 33961781]; TBK1 (IntAct/BioGRID) [PMID 32707033]; TCOF1 (IntAct/BioGRID) [PMID 32707033]; TFRC (BioGRID) [PMID 20086096]; TMC6 (IntAct/BioGRID) [PMID 28514442, 33961781]; TP53 (BioGRID) [PMID 33961781]; TUBB1 (BioGRID) [PMID 33961781]; USP48 (IntAct/BioGRID) [PMID 28514442, 33903120, 33961781]; UTP25 (BioGRID) [PMID 33961781]; WASHC5 (BioGRID) [PMID 33961781]; YBX3 (IntAct/BioGRID) [PMID 25852190].